Organism: Xenopus laevis
Source: Gene Ontology annotations
Aspect: biological process
Evidence codes: IEA electronic annotation

Genes annotated directly: acts upstream of or within, IEA (5):
mmut.S, sqor.L, sqor.S, suox.L, suox.S

Further genes annotated to more specific terms (96):
gstt1l.2.L, gclc.L, chac2.S, acss2.2.L, ggt1.L, gstk1.S, tstd1.S, mvk.L, gsr.L, pdha1.L, cth.L, gss.L, gclm.L, mat1a.L, hmgcs1.L, suclg2.L, acly.L, acot8.S, acss2.L, papss1.L, dcakd.L, chac1.L, elovl7.S, pank1.L, acly.S,
dlat.L, thtpa.S, pdhb.L, mat2a.S, thtpa.L, mat1a.S, elovl5.S, mat2b.L, dbt.S, papss1.S, ggt5.S, ppcs.L, mthfr.L, ggt7.S, acot2.L, dbt.L, mettl16.L, gstp1.L, acss1.L, pdhb.S, gsto2.L, fitm2.L, pank1.S, acot2.S, pmvk.L,
tpk1.L, pdha1.S, ggt1.S, acaca.S, gsto1.S, dcakd.S, pdhx.S, adi1.L, elovl4.S, papss2.S, nudt19.L, pter.L, hmgcr.L, mlycd.S, cbs.L, hmgcs1.S, cdo1.S, mat2a.L, mthfr.S, coasy.L, elovl1.L, ogdh.S, XB5764007.L, pank3.S, pank4.S,
ggt7.L, baat.S, mthfd1.L, gstt1.L, hmgcr.S, acnat1.L, apip.S, elovl7.L, cbs.S, slc25a19.L, gstk1.L, gclc.S, pdhx.L, elovl1.S, ggt5.L, ethe1.L, mvd.L, acss1.S, cdo1.L, lias.S, elovl5.L

GO term: sulfur compound metabolic process
The chemical reactions and pathways involving the nonmetallic element sulfur or compounds that contain sulfur, such as the amino acids methionine and cysteine or the tripeptide glutathione.
Identifier: GO:0006790
Synonyms: sulfur metabolism; sulphur metabolic process; sulphur metabolism
Parent terms: is a metabolic process
Child terms with annotated genes: sulfur amino acid metabolic process (8); sulfate assimilation (3); acyl-CoA metabolic process (38); glutathione metabolic process (22); lipoate metabolic process (1); coenzyme A metabolic process (11); sulfide oxidation (1); alkanesulfonate metabolic process (3); thiamine-containing compound metabolic process (4); sulfur compound biosynthetic process (48); sulfur compound catabolic process (11); S-adenosylmethionine metabolic process (8); 3'-phosphoadenosine 5'-phosphosulfate metabolic process (2)
